Organism: Homo sapiens
Source: Enrichr library CellMarker 2024
Set type: marker genes of a cell type
Resource: http://bio-bigdata.hrbmu.edu.cn/CellMarker/

Genes (19):
CD27, CD28, CD3E, CD4, CD8A, CD8B, FOXP1, IL7R, LEF1, MYC, NELL2, NOSIP, RCAN3, S1PR1, SELL, SOCS3, TCF7, TIRAP, TSHZ2

Gene list: Naive CD8+ T Cell Blood Human
